# Progressive macrocephaly

Organism: Homo sapiens
Source: Human Phenotype Ontology gene annotations

The progressive development of an abnormally large skull.

Genes with this phenotype in their diseases (6):
- GCDH (glutaryl-CoA dehydrogenase): Glutaryl-CoA dehydrogenase deficiency (ORPHA:25, frequent)
- GFAP (glial fibrillary acidic protein): Alexander disease (OMIM:203450); Alexander disease type I (ORPHA:363717, frequent)
- HEXB (hexosaminidase subunit beta): Sandhoff disease, infantile form (ORPHA:309155, frequent)
- NDUFS4 (NADH:ubiquinone oxidoreductase subunit S4): mitochondrial complex I deficiency, nuclear type 1 (OMIM:252010)
- PIK3CA (phosphatidylinositol-4,5-bisphosphate 3-kinase catalytic subunit alpha): Cowden syndrome 5 (OMIM:615108); megalencephaly-capillary malformation-polymicrogyria syndrome (OMIM:602501)
- PTEN (phosphatase and tensin homolog): Cowden syndrome 1 (OMIM:158350)

Identifier: HP:0004481
Synonyms: Macrocephaly, progressive; Progressively abnormally enlarging cranium; Progressively abnormally enlarging skull
Parent terms: is a Macrocephaly
